Organism: Homo sapiens
Source: Harmonizome dataset HMDB Metabolites of Enzymes
Set type: metabolite
Association: protein-metabolite associations by manual literature curation
Measurement: association by literature curation

Genes (80):
- ACAP1 (ArfGAP with coiled-coil, ankyrin repeat and PH domains 1)
- ASAP1 (ArfGAP with SH3 domain, ankyrin repeat and PH domain 1)
- ATP10A (ATPase phospholipid transporting 10A (putative))
- ATP10B (ATPase phospholipid transporting 10B (putative))
- ATP10D (ATPase phospholipid transporting 10D (putative))
- ATP11A (ATPase phospholipid transporting 11A)
- ATP11B (ATPase phospholipid transporting 11B (putative))
- ATP11C (ATPase phospholipid transporting 11C (ATP11C blood group))
- ATP8A1 (ATPase phospholipid transporting 8A1)
- ATP8A2 (ATPase phospholipid transporting 8A2)
- ATP8B1 (ATPase phospholipid transporting 8B1)
- ATP8B2 (ATPase phospholipid transporting 8B2)
- ATP8B3 (ATPase phospholipid transporting 8B3)
- ATP8B4 (ATPase phospholipid transporting 8B4 (putative))
- ATP9A (ATPase phospholipid transporting 9A)
- CAVIN2 (caveolae associated protein 2)
- INPP5D (inositol polyphosphate-5-phosphatase D)
- INPPL1 (inositol polyphosphate phosphatase like 1)
- PIGA (phosphatidylinositol glycan anchor biosynthesis class A)
- PIGB (phosphatidylinositol glycan anchor biosynthesis class B)
- PIGC (phosphatidylinositol glycan anchor biosynthesis class C)
- PIGF (phosphatidylinositol glycan anchor biosynthesis class F)
- PIGG (phosphatidylinositol glycan anchor biosynthesis class G (EMM blood group))
- PIGH (phosphatidylinositol glycan anchor biosynthesis class H)
- PIGL (phosphatidylinositol glycan anchor biosynthesis class L)
- PIGM (phosphatidylinositol glycan anchor biosynthesis class M)
- PIGN (phosphatidylinositol glycan anchor biosynthesis class N)
- PIGO (phosphatidylinositol glycan anchor biosynthesis class O)
- PIGQ (phosphatidylinositol glycan anchor biosynthesis class Q)
- PIGS (phosphatidylinositol glycan anchor biosynthesis class S)
- PIGT (phosphatidylinositol glycan anchor biosynthesis class T)
- PIGU (phosphatidylinositol glycan anchor biosynthesis class U)
- PIGV (phosphatidylinositol glycan anchor biosynthesis class V)
- PIGW (phosphatidylinositol glycan anchor biosynthesis class W)
- PIGX (phosphatidylinositol glycan anchor biosynthesis class X)
- PIGY (phosphatidylinositol glycan anchor biosynthesis class Y)
- PIGZ (phosphatidylinositol glycan anchor biosynthesis class Z (Gwada blood group))
- PIK3C3 (phosphatidylinositol 3-kinase catalytic subunit type 3)
- PIK3CA (phosphatidylinositol-4,5-bisphosphate 3-kinase catalytic subunit alpha)
- PIK3CB (phosphatidylinositol-4,5-bisphosphate 3-kinase catalytic subunit beta)
- PIK3CD (phosphatidylinositol-4,5-bisphosphate 3-kinase catalytic subunit delta)
- PIK3CG (phosphatidylinositol-4,5-bisphosphate 3-kinase catalytic subunit gamma)
- PIP4P1 (phosphatidylinositol-4,5-bisphosphate 4-phosphatase 1)
- PIP4P2 (phosphatidylinositol-4,5-bisphosphate 4-phosphatase 2)
- PISD (phosphatidylserine decarboxylase)
- PITPNA (phosphatidylinositol transfer protein alpha)
- PITPNB (phosphatidylinositol transfer protein beta)
- PITPNC1 (phosphatidylinositol transfer protein cytoplasmic 1)
- PITPNM1 (phosphatidylinositol transfer protein membrane associated 1)
- PITPNM2 (phosphatidylinositol transfer protein membrane associated 2)
- PITPNM3 (PITPNM family member 3)
- PLA1A (phospholipase A1 member A)
- PLCB1 (phospholipase C beta 1)
- PLCB2 (phospholipase C beta 2)
- PLCB3 (phospholipase C beta 3)
- PLCB4 (phospholipase C beta 4)
- PLCD1 (phospholipase C delta 1)
- PLCD3 (phospholipase C delta 3)
- PLCD4 (phospholipase C delta 4)
- PLCE1 (phospholipase C epsilon 1)
- PLCG1 (phospholipase C gamma 1)
- PLCG2 (phospholipase C gamma 2)
- PLCH1 (phospholipase C eta 1)
- PLCH2 (phospholipase C eta 2)
- PLCXD1 (phosphatidylinositol specific phospholipase C X domain containing 1)
- PLCXD2 (phosphatidylinositol specific phospholipase C X domain containing 2)
- PLCXD3 (phosphatidylinositol specific phospholipase C X domain containing 3)
- PLCZ1 (phospholipase C zeta 1)
- PLEKHA8 (pleckstrin homology domain containing A8)
- PLSCR1 (phospholipid scramblase 1)
- PLSCR2 (phospholipid scramblase 2)
- PLSCR3 (phospholipid scramblase 3)
- PLSCR4 (phospholipid scramblase 4)
- PLSCR5 (phospholipid scramblase family member 5)
- PLTP (phospholipid transfer protein)
- PREX1 (phosphatidylinositol-3,4,5-trisphosphate dependent Rac exchange factor 1)
- PTDSS1 (phosphatidylserine synthase 1)
- PTDSS2 (phosphatidylserine synthase 2)
- PTEN (phosphatase and tensin homolog)
- TPTE2 (transmembrane phosphoinositide 3-phosphatase and tensin homolog 2)

Set: PIP(18:0/18:1(11Z))
Link: http://www.hmdb.ca/metabolites/HMDB09949
